Phenotype: abnormal lymphocyte chemotaxis
Species: Mus musculus
Database: Mouse Genome Informatics, Mammalian Phenotype annotations of single-gene genotypes
Description: any anomaly in the directed movement of a lymphocyte in response to an external stimulus
Identifier: MP:0011826
Parent terms: is a abnormal leukocyte migration; is a abnormal cell chemotaxis
Child terms with annotated genes: decreased lymphocyte chemotaxis (3)

Genes whose perturbation gives this phenotype (1):
- Actn4 (actinin alpha 4): Actn4<tm1Mrpk>/Actn4<tm1Mrpk> PMID:12782671

Further genes annotated to more specific terms (3):
- Rab13 (RAB13, member RAS oncogene family)
- Gmfg (glia maturation factor, gamma)
- Arhgap45 (Rho GTPase activating protein 45)
